Organism: Homo sapiens
Source: HumanCyc, ConsensusPathDB

Genes (3):
- ADSL (adenylosuccinate lyase)
- PAICS (phosphoribosylaminoimidazole carboxylase and phosphoribosylaminoimidazolesuccinocarboxamide synthase)
- ATIC (5-aminoimidazole-4-carboxamide ribonucleotide formyltransferase/IMP cyclohydrolase)

Pathway: inosine-5,-phosphate biosynthesis
